Gene set: PMC4038253 F1
Species: Homo sapiens
Database: Enrichr library PFOCR Pathways 2023
Study: PMC4038253
Set type: genes read from a pathway figure of a published paper
Resource: https://pfocr.wikipathways.org/

Genes (16):
DPAGT1, ALG12, ALG2, MGAT3, ALG10, ALG11, ALG14, ALG6, ALG3, ALG8, ALG13, MGAT2, ALG10B, ALG9, ALG1, RFT1
